Disease: clear cell renal cell carcinoma
Species: Danio rerio
Database: Alliance of Genome Resources disease annotations
Description: A renal cell carcinoma that has material basis in cells that appear very pale or clear when examined under microscope.
Identifier: DOID:4467
Synonyms: ccRCC; clear cell carcinoma of kidney; clear cell kidney carcinoma; clear cell RCC; conventional (Clear cell) renal cell carcinoma; conventional renal cell carcinoma
Parent terms: is a renal cell carcinoma
Evidence codes: IEA electronic annotation; TAS traceable author statement

Associated genes (55):
- ackr3a (atypical chemokine receptor 3a): marker via orthology, IEA based on ACKR3 (Hsa)
- ackr3b (atypical chemokine receptor 3b): marker via orthology, IEA based on ACKR3 (Hsa)
- atp5pb (ATP synthase peripheral stalk-membrane subunit b): marker via orthology, IEA based on ATP5PB (Hsa)
- atp5po (ATP synthase peripheral stalk subunit OSCP): marker via orthology, IEA based on ATP5PO (Hsa)
- baxa (BCL2 associated X, apoptosis regulator a): marker via orthology, IEA based on BAX (Hsa)
- baxb (BCL2 associated X, apoptosis regulator b): marker via orthology, IEA based on BAX (Hsa)
- cxcl12a (C-X-C motif chemokine ligand 12a): marker via orthology, IEA based on CXCL12 (Hsa)
- cxcl12b (C-X-C motif chemokine ligand 12b): marker via orthology, IEA based on CXCL12 (Hsa)
- cxcl8b.3 (C-X-C motif chemokine ligand 8b, tandem duplicate 3): implicated via orthology, IEA based on PPBP (Hsa) | marker via orthology, IEA based on PPBP (Hsa)
- cxcr4a (C-X-C motif chemokine receptor 4a): marker via orthology, IEA based on CXCR4 (Hsa)
- cxcr4b (C-X-C motif chemokine receptor 4b): marker via orthology, IEA based on CXCR4 (Hsa)
- ddr1 (discoidin domain receptor tyrosine kinase 1): marker via orthology, IEA based on DDR1 (Hsa)
- egln3 (egl-9 family hypoxia inducible factor 3): marker via orthology, IEA based on EGLN3 (Hsa)
- eng (endoglin): marker via orthology, IEA based on ENG (Hsa)
- ep300a (EP300 lysine acetyltransferase a): marker via orthology, IEA based on EP300 (Hsa)
- ep300b (EP300 lysine acetyltransferase b): marker via orthology, IEA based on EP300 (Hsa)
- f2 (coagulation factor II, thrombin): marker via orthology, IEA based on F2 (Hsa)
- fto (FTO alpha-ketoglutarate dependent dioxygenase): implicated via orthology, IEA based on FTO (Hsa) | marker via orthology, IEA based on FTO (Hsa)
- gata1a (GATA binding protein 1a): marker via orthology, IEA based on GATA1 (Hsa)
- gata1b (GATA binding protein 1b): marker via orthology, IEA based on GATA1 (Hsa)
- gata2a (GATA binding protein 2a): marker via orthology, IEA based on GATA2 (Hsa)
- gata2b (GATA binding protein 2b): marker via orthology, IEA based on GATA2 (Hsa)
- gstp1.1 (glutathione S-transferase pi 1.1): implicated via orthology, IEA based on GSTP1 (Hsa)
- gstp1.2 (glutathione S-transferase pi 1.2): implicated via orthology, IEA based on GSTP1 (Hsa)
- igf1ra (insulin like growth factor 1a receptor): implicated via orthology, IEA based on IGF1R (Hsa)
- igf1rb (insulin like growth factor 1b receptor): implicated via orthology, IEA based on IGF1R (Hsa)
- iscua (iron-sulfur cluster assembly enzyme a): marker via orthology, IEA based on ISCU (Hsa)
- iscub (iron-sulfur cluster assembly enzyme b): marker via orthology, IEA based on ISCU (Hsa)
- kat8 (lysine acetyltransferase 8): marker via orthology, IEA based on KAT8 (Hsa)
- map3k8 (mitogen-activated protein kinase kinase kinase 8): marker via orthology, IEA based on MAP3K8 (Hsa) | implicated via orthology, IEA based on MAP3K8 (Hsa)
- mmp30 (matrix metallopeptidase 30): marker via orthology, IEA based on MMP12 (Hsa)
- mthfr (methylenetetrahydrofolate reductase (NAD(P)H)): implicated via orthology, IEA based on MTHFR (Hsa)
- myca (MYC proto-oncogene, bHLH transcription factor a): marker via orthology, IEA based on MYC (Hsa)
- mycb (MYC proto-oncogene, bHLH transcription factor b): marker via orthology, IEA based on MYC (Hsa)
- pak4 (p21 protein (Cdc42/Rac)-activated kinase 4): marker via orthology, IEA based on PAK4 (Hsa)
- pak6b (p21 protein (Cdc42/Rac)-activated kinase 6b): implicated via orthology, IEA based on PAK6 (Hsa)
- pdgfba (platelet derived growth factor subunit Ba): marker via orthology, IEA based on PDGFB (Hsa)
- pdgfbb (platelet derived growth factor subunit Bb): marker via orthology, IEA based on PDGFB (Hsa)
- setd2 (SET domain containing 2, histone lysine methyltransferase): implicated via orthology, IEA based on SETD2 (Hsa)
- smarcb1a (SWI/SNF related BAF chromatin remodeling complex subunit B1a): marker via orthology, IEA based on SMARCB1 (Hsa)
- smarcb1b (SWI/SNF related BAF chromatin remodeling complex subunit B1b): marker via orthology, IEA based on SMARCB1 (Hsa)
- srsf1a (serine and arginine rich splicing factor 1a): marker via orthology, IEA based on SRSF1 (Hsa)
- srsf1b (serine and arginine rich splicing factor 1b): marker via orthology, IEA based on SRSF1 (Hsa)
- srsf2a (serine and arginine rich splicing factor 2a): marker via orthology, IEA based on SRSF2 (Hsa)
- srsf2b (serine and arginine rich splicing factor 2b): marker via orthology, IEA based on SRSF2 (Hsa)
- srsf4 (serine and arginine rich splicing factor 4): marker via orthology, IEA based on SRSF4 (Hsa)
- srsf5a (serine and arginine rich splicing factor 5a): marker via orthology, IEA based on SRSF5 (Hsa)
- srsf5b (serine and arginine rich splicing factor 5b): marker via orthology, IEA based on SRSF5 (Hsa)
- srsf6a (serine and arginine rich splicing factor 6a): marker via orthology, IEA based on SRSF6 (Hsa)
- srsf6b (serine and arginine rich splicing factor 6b): marker via orthology, IEA based on SRSF6 (Hsa)
- srsf7a (serine and arginine rich splicing factor 7a): marker via orthology, IEA based on SRSF7 (Hsa)
- srsf7b (serine and arginine rich splicing factor 7b): marker via orthology, IEA based on SRSF7 (Hsa)
- tp53 (tumor protein p53): marker via orthology, IEA based on TP53 (Hsa)
- vhl (von Hippel-Lindau tumor suppressor): implicated, TAS (hu2117) PMID:27491085 | implicated via orthology, IEA based on vhl-1 (Cel)
- vhll (von Hippel-Lindau tumor suppressor like): implicated via orthology, IEA based on vhl-1 (Cel)
